microRNA set: negative regulation of mesenchymal cell apoptotic process (GO:2001054)
Species: Rattus norvegicus
Database: miEAA, GO Annotations indirect mature

microRNAs (4):
rno-miR-101a-3p, rno-miR-206-3p, rno-miR-290, rno-miR-433-3p
